Organism: Homo sapiens
Source: Harmonizome
curated annotations of genes with biological processes

CCR7, FUT4, FUT7, WNK1 (lymphocyte migration into lymph node; The movement of a lymphocyte within the lymphatic system into a lymph node, and its subsequent positioning within defined functional compartments such as sites of cell activation by antigen. (Gene Ontology, GO_0097022))
ABCB4, ALAS1, CYP27B1, FGFR4, GPBAR1, NR1H4 (response to bile acid; Any process that results in a change in state or activity of a cell or an organism (in terms of movement, secretion, enzyme production, gene expression, etc.) as a result of a bile acid stimulus. (Gene Ontology, GO_1903412))
LARS1, QARS1 (glutaminyl-tRNA aminoacylation; The process of coupling glutamine to glutaminyl-tRNA, catalyzed by glutaminyl-tRNA synthetase. In tRNA aminoacylation, the amino acid is first activated by linkage to AMP and then transferred to either the 2'- or the 3'-hydroxyl group of the 3'- adenosine residue of the tRNA. (Gene Ontology, GO_0006425))
RALBP1 (doxorubicin transport)
CYP1A2 (toxin biosynthetic process; The chemical reactions and pathways resulting in the formation of toxin, a poisonous compound (typically a protein) that is produced by cells or organisms and that can cause disease when introduced into the body or tissues of an organism. (Gene Ontology, GO_0009403))
AOC1 (D-alanine metabolic process; The chemical reactions and pathways involving D-alanine, the D-enantiomer of the amino acid alanine, i.e. (2R)-2-aminopropanoic acid. (Gene Ontology, GO_0046436))
HNF1A, HNF1B (pronephros morphogenesis)
ANXA2, EMP2, FLOT1, RFTN1, S100A10 (membrane raft assembly; The aggregation, arrangement and bonding together of a set of components to form a membrane raft, a small (10-200 nm), heterogeneous, highly dynamic, sterol- and sphingolipid-enriched membrane domains that compartmentalizes cellular processes. (Gene Ontology, GO_0001765))
GCLM (positive regulation of glutamate-cysteine ligase activity; Any process that activates or increases the activity of glutamate-cysteine ligase, typically by lowering its sensitivity to inhibition by glutathione and by increasing its affinity for glutamate. (Gene Ontology, GO_0035229))
PDXP (vitamin B6 catabolic process)
CASP1, NLRP3, OXSR1, PYCARD, TRPV4, WNK3 (osmosensory signaling pathway; The series of molecular signals initiated in response to osmotic change. (Gene Ontology, GO_0007231))
METTL1, NSUN2, TRDMT1 (negative regulation of tRNA catabolic process)
GSK3A, GSK3B, MT2A, SH2B3 (cellular response to interleukin-3; Any process that results in a change in state or activity of a cell (in terms of movement, secretion, enzyme production, gene expression, etc.) as a result of an interleukin-3 stimulus. (Gene Ontology, GO_0036016))
DCTPP1, DUT (pyrimidine deoxyribonucleoside triphosphate catabolic process; The chemical reactions and pathways resulting in the breakdown of pyrimidine deoxyribonucleoside triphosphate, a compound consisting of a pyrimidine base linked to a deoxyribose sugar esterified with triphosphate on the sugar. (Gene Ontology, GO_0009213))
ADAM8, BMP4, JAK3, PTCRA, TP53, ZC3H8 (regulation of thymocyte apoptotic process; Any process that modulates the occurrence or rate of thymocyte death by apoptotic process. (Gene Ontology, GO_0070243))
GSC, SOX9 (stem cell fate specification; The process in which a cell becomes capable of differentiating autonomously into a stem cell in an environment that is neutral with respect to the developmental pathway. Upon specification, the cell fate can be reversed. (Gene Ontology, GO_0048866))
ADSL, OTC (arginine biosynthetic process via ornithine; The chemical reactions and pathways resulting in the formation of arginine (2-amino-5-guanidinopentanoic acid) via the intermediate compound ornithine. (Gene Ontology, GO_0042450))
MYH11, TCAP, TTN (skeletal muscle myosin thick filament assembly; The aggregation, arrangement and bonding together of proteins to form the myosin-based thick filaments of myofibrils in skeletal muscle. (Gene Ontology, GO_0030241))
NT5C, NT5M (pyrimidine nucleotide catabolic process; The chemical reactions and pathways resulting in the breakdown of a pyrimidine nucleotide, a compound consisting of nucleoside (a pyrimidine base linked to a deoxyribose or ribose sugar) esterified with a phosphate group at either the 3' or 5'-hydroxyl group of the sugar. (Gene Ontology, GO_0006244))
HSD17B3, LHCGR, SHH, TBX3, WT1 (male genitalia development; The process whose specific outcome is the progression of the male genitalia over time, from its formation to the mature structure. (Gene Ontology, GO_0030539))
NR2F2, PDPN, PROX1 (lymphatic endothelial cell fate commitment)
TGFB1 (positive regulation of microglia differentiation)
TANK (positive regulation of ubiquitin-specific protease activity; Any process that activates or increases the frequency, rate or extent of ubiquitin-specific protease (deubiquitinase) activity. (Gene Ontology, GO_2000158))
SLC52A1 (glycolipid translocation; The translocation, or flipping, of glycolipid molecules from one monolayer of a membrane bilayer to the opposite monolayer. (Gene Ontology, GO_0034203))
LRP2, SLC19A1, SLC46A1 (folate import across plasma membrane)
NCAPD2, NCAPD3, NCAPH2 (meiotic chromosome condensation; Compaction of chromatin structure prior to meiosis in eukaryotic cells. (Gene Ontology, GO_0010032))
ITCH, OTUD4, TANK, TNIP1, TRIM21, ZC3H12A (regulation of protein deubiquitination; Any process that modulates the frequency, rate or extent of protein deubiquitination. Protein deubiquitination is the removal of one or more ubiquitin groups from a protein. (Gene Ontology, GO_0090085))
WRN (positive regulation of strand invasion)
ALOX12, ALOX15, ALOX15B, ALOX5 (lipoxin biosynthetic process; The chemical reactions and pathways resulting in the formation of a lipoxin. A lipoxin is a non-classic eicosanoid and signalling molecule that has four conjugated double bonds and is derived from arachidonic acid. (Gene Ontology, GO_2001301))
IDUA (monosaccharide catabolic process; The chemical reactions and pathways resulting in the breakdown of monosaccharides, polyhydric alcohols containing either an aldehyde or a keto group and between three to ten or more carbon atoms. (Gene Ontology, GO_0046365))

Collection: GO Biological Process Annotations 2023
